Organism: Homo sapiens
Source: Probes & Drugs

Targets (6):
- CYP2C19 (cytochrome P450 family 2 subfamily C member 19): biochemical pActivity 4.75
- LMNA (lamin A/C): biochemical pActivity 5.18
- TSHR (thyroid stimulating hormone receptor): biochemical pActivity 4.6
- CYP2C9 (cytochrome P450 family 2 subfamily C member 9): biochemical pActivity 4.85
- FTL (ferritin light chain): biochemical pActivity 4.6
- CYP1A2 (cytochrome P450 family 1 subfamily A member 2): biochemical pActivity 5.4

Compound: PD227248
